Organism: Homo sapiens
Source: miEAA, GO Annotations indirect mature

microRNAs (175):
hsa-miR-6794-3p, hsa-miR-6770-5p, hsa-miR-4728-5p, hsa-miR-575, hsa-miR-3612, hsa-miR-3919, hsa-miR-127-3p, hsa-miR-6127, hsa-miR-190a-3p, hsa-miR-519a-3p, hsa-miR-335-5p, hsa-miR-1249-5p, hsa-miR-4262, hsa-miR-548t-3p, hsa-miR-23b-3p, hsa-miR-1250-3p, hsa-miR-4295, hsa-miR-519d-3p, hsa-miR-548am-3p, hsa-miR-3613-3p, hsa-miR-650, hsa-miR-6776-3p, hsa-miR-548h-3p, hsa-miR-6797-5p, hsa-miR-6715b-5p,
hsa-miR-129-1-3p, hsa-miR-6846-5p, hsa-miR-130a-5p, hsa-miR-181d-5p, hsa-miR-4270, hsa-miR-4696, hsa-miR-4488, hsa-miR-6754-5p, hsa-miR-7515, hsa-miR-520f-3p, hsa-miR-6781-5p, hsa-miR-106a-5p, hsa-miR-23c, hsa-miR-362-3p, hsa-miR-6776-5p, hsa-miR-642b-3p, hsa-miR-519c-3p, hsa-miR-3609, hsa-miR-211-3p, hsa-miR-6867-5p, hsa-miR-4639-5p, hsa-miR-548ah-5p, hsa-miR-548ah-3p, hsa-miR-548d-3p, hsa-miR-4668-3p,
hsa-miR-3145-5p, hsa-miR-4465, hsa-miR-20b-5p, hsa-miR-7-1-3p, hsa-miR-767-5p, hsa-miR-4711-5p, hsa-miR-6733-5p, hsa-miR-3117-5p, hsa-miR-548ae-3p, hsa-miR-603, hsa-miR-26a-5p, hsa-miR-9500, hsa-miR-301a-3p, hsa-miR-6130, hsa-miR-1827, hsa-miR-6778-5p, hsa-miR-338-3p, hsa-miR-5695, hsa-miR-6505-5p, hsa-miR-4697-5p, hsa-miR-129-2-3p, hsa-miR-1277-5p, hsa-miR-548ac, hsa-miR-4756-5p, hsa-miR-454-3p,
hsa-miR-335-3p, hsa-miR-149-3p, hsa-miR-302d-5p, hsa-miR-34a-5p, hsa-miR-514a-3p, hsa-miR-526b-3p, hsa-miR-23a-3p, hsa-miR-6848-5p, hsa-miR-7850-5p, hsa-miR-4742-5p, hsa-miR-4641, hsa-miR-1305, hsa-miR-130b-3p, hsa-miR-574-5p, hsa-miR-4796-3p, hsa-miR-20a-5p, hsa-miR-6499-3p, hsa-miR-6818-5p, hsa-miR-301b-3p, hsa-miR-6832-3p, hsa-miR-4443, hsa-miR-6871-5p, hsa-miR-5580-3p, hsa-miR-3154, hsa-miR-3163,
hsa-let-7a-2-3p, hsa-miR-4510, hsa-miR-5011-5p, hsa-miR-7-2-3p, hsa-miR-147a, hsa-miR-4441, hsa-miR-8485, hsa-miR-106b-5p, hsa-miR-500b-3p, hsa-miR-548j-3p, hsa-miR-4269, hsa-miR-4692, hsa-miR-4514, hsa-miR-548c-3p, hsa-miR-210-3p, hsa-miR-514b-3p, hsa-miR-93-5p, hsa-miR-582-5p, hsa-miR-6733-3p, hsa-miR-1297, hsa-miR-593-5p, hsa-miR-302b-5p, hsa-miR-6883-5p, hsa-miR-1321, hsa-miR-570-3p,
hsa-miR-181b-5p, hsa-miR-181a-5p, hsa-miR-548z, hsa-miR-548x-3p, hsa-let-7g-3p, hsa-miR-153-5p, hsa-miR-4690-3p, hsa-miR-548ap-3p, hsa-miR-4739, hsa-miR-6129, hsa-miR-26b-5p, hsa-miR-1237-5p, hsa-miR-340-5p, hsa-miR-6804-5p, hsa-miR-128-2-5p, hsa-miR-6739-5p, hsa-miR-1233-5p, hsa-let-7i-3p, hsa-miR-181c-5p, hsa-miR-548aa, hsa-miR-769-5p, hsa-miR-7160-3p, hsa-miR-5190, hsa-miR-5589-3p, hsa-miR-7847-3p,
hsa-miR-302c-3p, hsa-miR-4668-5p, hsa-miR-194-3p, hsa-miR-3153, hsa-miR-3666, hsa-miR-4676-5p, hsa-miR-548bb-3p, hsa-miR-548aq-3p, hsa-miR-4473, hsa-miR-6785-5p, hsa-miR-130a-3p, hsa-miR-519b-3p, hsa-miR-552-5p, hsa-miR-4795-5p, hsa-miR-512-3p, hsa-miR-5685, hsa-miR-329-3p, hsa-miR-3941, hsa-miR-4639-3p, hsa-miR-128-1-5p, hsa-miR-6133, hsa-miR-3912-3p, hsa-miR-548aj-3p, hsa-miR-642a-3p, hsa-miR-17-5p

microRNA set: positive regulation of catecholamine secretion (GO:0033605)
